# MP_DISTENDED_PERICARDIUM

Organism: Mus musculus
Source: MSigDB 2026.2.Mm, Mammalian Phenotype Ontology

an expansion in the volume of the sac-like structure contained by the outer parietal layer of the pericardium

Members (54):
- Adam10 (a disintegrin and metallopeptidase domain 10)
- Ankrd17 (ankyrin repeat domain 17)
- Aph1a (aph1 homolog A, gamma secretase subunit)
- Ccdc160 (coiled-coil domain containing 160)
- Cdh2 (cadherin 2)
- Cdh5 (cadherin 5)
- Cflar (CASP8 and FADD-like apoptosis regulator)
- Ctbp2 (C-terminal binding protein 2)
- Cyp26a1 (cytochrome P450, family 26, subfamily a, polypeptide 1)
- Disp1 (dispatched RND transporter family member 1)
- Efnb2 (ephrin B2)
- Elp1 (elongator complex protein 1)
- F2 (coagulation factor II)
- F2r (coagulation factor II thrombin receptor)
- F3 (coagulation factor III, tissue factor)
- Fn1 (fibronectin 1)
- Foxo1 (forkhead box O1)
- Gtf2i (general transcription factor II I)
- Gtf2ird1 (general transcription factor II I repeat domain-containing 1)
- Hand2 (heart and neural crest derivatives expressed 2)
- Ift88 (intraflagellar transport 88)
- Jag1 (jagged 1)
- Jarid2 (jumonji and AT-rich interaction domain containing 2)
- Kif3a (kinesin family member 3A)
- Kif3b (kinesin family member 3B)
- Lmo2 (LIM domain only 2)
- Map2k5 (mitogen-activated protein kinase kinase 5)
- Mapk7 (mitogen-activated protein kinase 7)
- Mecom (MDS1 and EVI1 complex locus)
- Mib1 (MIB E3 ubiquitin protein ligase 1)
- Myc (Myc proto-oncogene, bHLH transcription factor)
- Ncstn (nicastrin)
- Nf1 (neurofibromin 1)
- Notch1 (notch 1)
- Nr6a1 (nuclear receptor subfamily 6, group A, member 1)
- Paxip1 (PAX interacting (with transcription-activation domain) protein 1)
- Pip5k1c (phosphatidylinositol-4-phosphate 5-kinase, type 1 gamma)
- Pofut1 (protein O-fucosyltransferase 1)
- Ppp1r35 (protein phosphatase 1, regulatory subunit 35)
- Ppp3r1 (protein phosphatase 3, regulatory subunit B, alpha isoform (calcineurin B, type I))
- Ptprj (protein tyrosine phosphatase receptor type J)
- Raf1 (Raf1 proto-oncogene, serine/threonine kinase)
- Rasa1 (RAS p21 protein activator 1)
- Slc8a1 (solute carrier family 8 (sodium/calcium exchanger), member 1)
- Smad1 (SMAD family member 1)
- Smn1 (survival motor neuron 1)
- Smo (smoothened, frizzled class receptor)
- Sos1 (SOS Ras/Rac guanine nucleotide exchange factor 1)
- T (brachyury, T-box transcription factor T)
- Tal1 (T cell acute lymphocytic leukemia 1)
- Tbx4 (T-box 4)
- Tmod1 (tropomodulin 1)
- Ubp1 (upstream binding protein 1)
- Wnk1 (WNK lysine deficient protein kinase 1)

Exact source: MP:0000292
